intellectual disability and myopathy syndrome
Homo sapiens, Rat Genome Database disease ontology annotations

A syndrome characterized by global developmental delay with mildly impaired intellectual development, hypotonia, muscle weakness and fatigue, and abnormalities in brain white matter that has material basis in homozygous or compound heterozygous mutation in the ABCC9 gene on chromosome 12p12.

Identifier: DOID:0070600
Synonyms: ABCC9-related intellectual disability and myopathy; AIMS; IDMYS
Parent terms: is a intellectual disability; is a syndrome; is a Leukoencephalopathies; is a Muscle Hypotonia
Evidence codes: IAGP association of genotype and phenotype

Genes annotated directly (1):
- ABCC9 (ATP binding cassette subfamily C member 9): IAGP from ClinVar; IAGP from OMIM; IAGP from ClinVar PMID:16199547; 4 more
